Gene list: Mps Iii
Species: Homo sapiens
Database: Harmonizome dataset DisGeNET Gene-Disease Associations
Link: https://www.disgenet.org/browser/0/1/0/C0086648
Set type: disease
Association: gene-disease associations curated from genetic association studies
Measurement: genetic association by data aggregation from genome-wide association and other genetic association studies

Genes (15):
GNS HGSNAT RPS27 NAGPA SGSH EXTL2 NBAS IGF2 NAGLU MPEG1 TTK EXTL3 SYP SCN7A IDUA
